Trisomy Xq28 ORPHA:1762
Homo sapiens, Enrichr library Orphanet Augmented 2021

Set type: genes associated with a disease
Resource: http://www.orphadata.org/

Genes (101):
AAK1 ADD1 ANKRD11 AP000347 BICRA BICRAL BRD4 CABIN1 CAMTA2 CASC3 CASTOR3P CBFA2T2 CBX6 CBX7 CHD3 CREBBP CROCCP3 CRTC1 CRTC3 DIP2A DNAH10OS EP400 EPS15L1 EZH1 FAM168A
FAM193A FBRS FBXL20 FOXJ2 FOXK1 GATAD2B GDI1 GPATCH8 GRIPAP1 HECTD4 IDS INPP4A IQSEC1 KANSL1 KAT6A KDM6B KIAA0513 KMT2A KMT2D LENG8 MADD MAN2A2 MAPK8IP3 MARF1 MAU2
MECP2 MEF2D MGRN1 MLLT6 MNT MSL1 MTMR3 NCOA6 NISCH NR2C2 PACS1 PHF12 PHF2 PHF21A PI4KA PLEKHM3 POGZ POU6F1 PPP1R3E PPP1R9B PRRC2B R3HDM2 RBM33 RERE RUBCN
SAFB2 SARM1 SETD1B SF1 SH3GL1P1 SIK3 SKI SLC35E2B SMARCC2 SPEN SRCAP SRRM2 SYNGAP1 SZT2 THRA TNK2 TNRC6C UBAP1L VAMP2 VPS53 WDTC1 WIPF2 WNK1 ZBTB4 ZNF592
ZZEF1
